Pathway: Tamoxifen Metabolism Pathway
Species: Mus musculus
Database: PathWhiz, Enrichment Map gene sets
Identifier: PW000582
Note: members projected from human orthologs

Genes (9):
Cyp2b10, Cyp2d22, Cyp3a16, Esr1, Fmo1, Fmo3, Sult1a1, Ugt1a5, Ugt1a9
